Organism: Caenorhabditis elegans
Source: Gene Ontology annotations
Aspect: biological process
Evidence codes: IDA direct assay; IEA electronic annotation

Genes annotated directly: involved in, IEA (4):
spds-1, azin-1, odc-1, F52F12.9

Shown not to apply (1):
- D2023.4 (Thialysine N-epsilon-acetyltransferase): involved in, IDA PMID:15283700

Further genes annotated to more specific terms (1):
smd-1

GO term: polyamine biosynthetic process
The chemical reactions and pathways resulting in the formation of polyamines, any organic compound containing two or more amino groups.
Identifier: GO:0006596
Synonyms: polyamine anabolism; polyamine biosynthesis; polyamine formation; polyamine synthesis
Parent terms: is a polyamine metabolic process; is a biogenic amine biosynthetic process
Child terms with annotated genes: spermine biosynthetic process (1); spermidine biosynthetic process (2); putrescine biosynthetic process (1)
